# mitochondrial complex IV deficiency nuclear type 11

Organism: Homo sapiens
Source: Rat Genome Database disease ontology annotations
Evidence codes: IAGP association of genotype and phenotype

A COX deficiency, benign infantile mitochondrial myopathy that has material basis in homozygous mutation in the COX20 gene on chromosome 1q44.

Genes annotated directly (1):
- COX20 (cytochrome c oxidase assembly factor COX20): IAGP from ClinVar; IAGP from OMIM; IAGP from ClinVar PMID:25741868; 2 more

Identifier: DOID:0070497
Synonyms: COX20-RELATED CONDITION; MC4DN11
Parent terms: is a autosomal recessive disease; is a COX deficiency, benign infantile mitochondrial myopathy
